Organism: Drosophila melanogaster
Source: Gene Ontology annotations
Aspect: cellular component
Evidence codes: IDA direct assay

Genes annotated directly (3):
- cup (cup): located in, IDA PMID:16887820
- tral (trailer hitch): located in, IDA PMID:17189423
- lncRNA:osk (long non-coding RNA:osk): located in, IDA PMID:12620983

GO term: mitochondrial cloud
A prominent mass in the cytoplasm of previtellogenic oocytes. The cloud contains both mitochondria and electron-dense granulofibrillar material (GFM) and is the source of germinal granule material.
Identifier: GO:0032019
Synonyms: Balbiani body
Parent terms: is a intracellular membraneless organelle; part of cytoplasm
